GO term: 1-phosphatidylinositol binding
Species: Drosophila melanogaster
Database: Gene Ontology annotations
Description: Binding to a phosphatidylinositol, a glycophospholipid with its sn-glycerol 3-phosphate residue is esterified to the 1-hydroxyl group of 1D-myo-inositol.
Identifier: GO:0005545
Parent terms: is a phospholipid binding
Aspect: molecular function
Evidence codes: IBA biological aspect of ancestor; IEA electronic annotation; ISS sequence or structural similarity

Genes annotated directly (2):
- lap (like-AP180): enables, IEA; ISS; IBA
- Rbpn-5 (Rabaptin-5): enables, IBA
